Organism: Danio rerio
Source: Gene Ontology annotations
Aspect: biological process
Evidence codes: IGI genetic interaction; IMP mutant phenotype

Genes annotated directly (3):
- axin1 (axin 1): acts upstream of or within, IMP PMID:9007240
- dlx3b (distal-less homeobox 3b): acts upstream of or within, IGI with ZFIN:ZDB-MRPHLNO-050208-13, ZFIN:ZDB-MRPHLNO-070504-2 PMID:12070088; IGI with ZFIN:ZDB-MRPHLNO-050208-13, ZFIN:ZDB-MRPHLNO-070504-3 PMID:12070088; IGI with ZFIN:ZDB-MRPHLNO-070504-1, ZFIN:ZDB-MRPHLNO-070504-2 PMID:12070088; IGI with ZFIN:ZDB-MRPHLNO-070504-1, ZFIN:ZDB-MRPHLNO-070504-3 PMID:12070088
- dlx4b (distal-less homeobox 4b): acts upstream of or within, IGI with ZFIN:ZDB-MRPHLNO-050208-13, ZFIN:ZDB-MRPHLNO-070504-2 PMID:12070088; IGI with ZFIN:ZDB-MRPHLNO-050208-13, ZFIN:ZDB-MRPHLNO-070504-3 PMID:12070088; IGI with ZFIN:ZDB-MRPHLNO-070504-1, ZFIN:ZDB-MRPHLNO-070504-2 PMID:12070088; IGI with ZFIN:ZDB-MRPHLNO-070504-1, ZFIN:ZDB-MRPHLNO-070504-3 PMID:12070088

GO term: olfactory placode formation
The formation of a thickening of the neural ectoderm in the head region of the vertebrate embryo which develops into the olfactory region of the nasal cavity.
Identifier: GO:0030910
Parent terms: is a ectodermal placode formation; part of nose development; part of olfactory placode morphogenesis
